Organism: Bos taurus
Source: Gene Ontology annotations
Aspect: cellular component
Evidence codes: IBA biological aspect of ancestor; IEA electronic annotation; ISS sequence or structural similarity

Genes annotated directly (3):
- APOO (apolipoprotein O): part of, IEA; ISS; IBA
- APOOL (apolipoprotein O like): part of, IEA; IBA
- CHCHD3 (coiled-coil-helix-coiled-coil-helix domain containing 3): part of, IEA; IBA

Genes annotated directly: part of, IEA (4):
MICOS10, IMMT, MICOS13, CHCHD6

GO term: MICOS complex
Mitochondrial inner membrane complex involved in maintenance of crista junctions, inner membrane architecture, and formation of contact sites to the outer membrane. In Saccharomyces cerevisiae the complex has six subunits: MIC10, MIC12, MIC19, MIC26, MIC27, and MIC60.
Identifier: GO:0061617
Synonyms: Fcj1 complex; MINOS complex; mitochondrial contact site and cristae organizing system; MitOS complex
Parent terms: is a inner mitochondrial membrane protein complex
